Compound: IFOSFAMIDE
Species: Homo sapiens
Database: Probes & Drugs

Targets (6):
- AMPC: biochemical pActivity 4.95
- KMT2A (lysine methyltransferase 2A): biochemical pActivity 5.55
- LMNA (lamin A/C): biochemical pActivity 7.25
- MEN1 (menin 1): biochemical pActivity 5.55
- NR1I2 (nuclear receptor subfamily 1 group I member 2): activator
- PDE3A (phosphodiesterase 3A): biochemical pActivity 4.92
